Organism: Mus musculus
Source: Gene Ontology annotations
Aspect: molecular function
Evidence codes: IBA biological aspect of ancestor; IDA direct assay; IEA electronic annotation; IMP mutant phenotype; ISO sequence orthology; NAS non-traceable author statement; TAS traceable author statement

Genes annotated directly (7):
- Terf2 (telomeric repeat binding factor 2): contributes to, IBA; IEA; ISO
- Ptges3 (prostaglandin E synthase 3): enables, IEA; ISO
- Tert: enables, IDA PMID:14701760; TAS (part of telomere maintenance via telomerase) PMID:16107853; IEA; IBA; 1 more
- Terf1 (telomeric repeat binding factor 1): contributes to, IBA; IEA; ISO
- Dkc1 (dyskeratosis congenita 1, dyskerin): contributes to, ISO | enables, IEA; ISO
- Tep1: contributes to, IDA PMID:9020079; IBA; ISO; IEA
- Terc: enables, IMP (occurs in oocyte) PMID:17982445; IEA

Complexes and other annotated entities (2):
- Telomerase holoenzyme complex: enables, NAS PMID:20351177
- Telomerase catalytic core complex: enables, NAS PMID:20351177

GO term: telomerase activity
Catalysis of the reaction: a 2'-deoxyribonucleoside 5'-triphosphate + DNA(n) = diphosphate + DNA(n+1) using an internal RNA template that encodes the telomeric repeat sequence.
Identifier: GO:0003720
Synonyms: telomerase RNA reverse transcriptase activity; telomerase, catalyst
Parent terms: is a RNA-directed DNA polymerase activity
